Organism: Mus musculus
Source: Enrichr library Allen Brain Atlas
Set type: genes expressed above or below the brain average in a brain structure
Resource: http://www.brain-map.org/

Up-regulated or higher (301):
Aass, Abcb10, Abcc4, Actn2, Adh4, Adra2b, Amhr2, Anxa10, Arid1b, Atf7, Atm, Atp5mc1, Banf2, Bcl10, Bnc2, Btn2a2, C11ORF88, C12ORF73, C19ORF18, C19ORF67, C1ORF106, C1qb, C2cd4c, C2ORF61, C3ORF30,
C9ORF40, Cachd1, CCDC169-SOHLH2, Ccdc17, Ccl25, Ccr2, Cd3d, Cd69, Cdh19, Cdh24, Cdk15, Cfh, Chchd4, Ciita, Clec10a, Clec4a2, Clp1, Cnmd, Col1a1, Col8a1, Colec10, Cop1, Csf2ra, Csrp2, Ctps1,
Cxcl5, CXORF23, CXORF66, CYP4F22, Cyp7b1, Cysltr2, Dennd4c, Dgka, Dnajc5g, Dpp4, Dpy19l2, Drd3, Dsg4, Dydc1, Efhc1, Elmo3, Epha7, Ephx3, Esrrb, Fam151b, Fam72a, Fcgrt, Fcrl1, Ffar3, Fpr2,
Fxyd3, Fyco1, Fzd6, Gabrr1, Gabrr2, Gc, Gdf15, Gdf5, Gfap, Ghrh, Ghrl, Gjb6, Glis3, Gnat2, Gpc4, Gpr141, Gpr160, Gpr161, Gpr179, Gpr55, Gys2, Heca, Hephl1, Hs1bp3, Icam1,
Id1, Igbp1, Igfals, Igsf6, Il10, Il13ra2, Il20, Iqcf5, Irag1, Itgal, Izumo1, Kbtbd4, Kcnd1, Kcnh8, Kif6, Klf2, Klrg2, Kremen2, Krt5, Krt81, Krtap15-1, Lct, Lef1, Lgals4, Lgi4,
Loxl2, Lpxn, Lrrc69, Lypd6b, Mab21l1, Mageb5, Mak16, Mcm6, Mesp1, Mettl15, Mfsd1, Mmp27, Morn2, Mpl, Mrc1, Ms4a3, Ms4a8a, Msr1, Mtfr1, Mthfd1, Muc20, Mustn1, Mycbp, Myf5, Myl9,
Myom1, Mzt1, Naglu, Nek8, Neurod4, Nfkb2, Nid1, Nlrc5, Nr0b1, Nr3c2, Nrk, Nrn1l, Nsun7, Nudt13, Omp, Oplah, Or10c1, Or14j1, Id3, OR3A3, Or4n5, Or56a4, Or6n1, Or9a2, Osmr,
Osr2, Otx2, Ovch2, Pabir2, Papln, Pax3, Pcdh18, Pdcd1lg2, Pde6b, Pde6c, Pfn4, Pigl, Pikfyve, Pirb, Pitx2, Pkhd1, Pkib, Plb1, Plcl1, Polg2, Ppara, Ppp1r27, Ppp3r2, Prdm5, Prox1,
Prss41, Prss45, Psd4, Ptchd3, Ptges3l, Rag2, Ramp1, Rasl10a, Rbp3, Rbpms, REG1B, Retsat, Rfx6, Rhbg, Rhcg, Riiad1, Rnase11, Rnase9, Rnf111, Rnf141, Rpl27, Rptn, Rras2, Rsph14, Rwdd3,
Scrt2, Selenbp1, Sla2, Slc10a2, Slc13a2, Slc24a1, Slc25a29, Slc25a41, Slc25a43, Slc26a1, Slc2a2, Slc4a1ap, Slc5a12, Slc67a1, Slc6a13, Slc6a18, Slc6a20b, Slc7a11, Slco4c1, Smc2, Sox14, Sp1, Spink1, Spopl, Srek1,
St18, Syde1, Tacr2, Taf12, Tanc1, Tbc1d21, Tbx22, Tcf12, Tcf7l2, Tdo2, Tdrd5, Tex11, Tlcd2, Tlr3, Tmem200a, Tmprss3, Tmprss7, Tmtc4, Tnfrsf14, Tph1, Traf4, Trim21, Trim28, Trim55, Tst,
Ttll10, Ttpa, Uaca, Ubqln2, Ubqlnl, Ugt2a1, Unc13d, Unc45b, Vamp5, VN1R4, Vtn, Vwf, Wfdc8, Wwtr1, Zbtb10, Zdhhc12, Zfp37, Zfp467, Zfp689, Zfpm2, Zkscan17, ZNF205, ZNF226, ZNF558, ZNF726,
ZNF799

Down-regulated or lower (300):
Abcd4, Abhd2, Acads, Acot8, Actn4, Adam11, Adm, Adrm1, Aimp2, Akr1b1, Aldh1l2, Alpk2, Ankmy2, Ap3s2, Apoc2, Arf3, Arf6, Arhgdia, Arid1a, Arl4a, Armc8, Ascc2, Atf3, Rad54l, B3gnt8,
Bace2, Bag2, Bahcc1, Bbox1, Bcl7c, Bcorl1, Bid, Birc2, Brd3, C10ORF11, C16ORF92, C17ORF70, C17ORF80, C19ORF47, C1ORF68, C1ORF85, C20ORF194, C5ORF63, Cables1, Cacng4, Ccdc137, Ccdc83, Ccl22, Cd1d1, Cd320,
Cd8b1, Cdc34, Cdca7, Cdk5, Cep120, Cep152, Cfap263, Cfap68, Chmp1a, Clptm1l, Cnot1, Cnr2, Col24a1, Col2a1, Col4a2, Col9a1, Coq8b, Cpne2, Cpsf3, Creb3l3, Crh, Cry2, Crybb1, Csnk2b, Cxcl16,
D2hgdh, Dcaf10, Dcbld1, Deptor, Dera, Dhcr7, Dhrs11, Dhrs7, Dlx1, Crp, Dnaja4, Dnajb4, Dnajc16, E2f2, Efna5, Ehd2, Eif4a3, Enox2, Ensa, Eps8l3, F2, Fabp5, Fads3, Fam120a, Fam124a,
Fam149b, Fam162a, Fancg, Fbf1, Fbp2, Fbxo8, Fdft1, Fdps, Fgd2, Fgl1, Fuca2, Galnt4, Gask1a, Gemin4, Gfi1b, Glce, Gls, Gng11, Gnmt, Golga4, Gpr45, Grin3b, Gsta3, Gtf2a1, Gtf2h2,
Ppox, Hmx3, Homer2, Hpgds, Hrh4, Ift52, Ikzf3, Il2rb, Inhba, Ipo13, Itgb1bp1, Jaml, Jmjd8, Jund, Kcne2, Kcnk13, Kcnv2, Krtcap2, Larp1, Lcmt1, Lcor, Ldhd, Leo1, Lias, Lig1,
Lmo7, Lmx1b, Lrrc8a, Lrwd1, Manbal, Map3k11, Mapkap1, Marco, Mcrs1, Me2, Med4, Mep1a, Mepe, Mesd, Mid1, Mlana, Mlf1, Mlxipl, Mgat2, Mrpl32, Mrps12, Mrps18b, Mrps23, MS4A6A, Pip,
Muc13, Mylpf, Myo10, Nat10, Ncapg, Negr1, Nfil3, Nol3, Nsdhl, Nsmce1, Nsun5, Ntsr1, Nuak1, Nucb2, Nxph4, Odf2l, Ormdl3, Osgin1, Otol1, P2rx3, P4ha2, Pafah2, Paics, Pag1, Parn,
Pcdh17, Pcdha7, Pcmtd1, Pcyt1b, Peli3, Pex5, Plbd1, Plcb3, Plxna2, Pnpla2, Polr3c, Ppcs, Ppp1r3g, Psen1, Psmb6, Psmd12, Ptgr2, Qrich1, Rab22a, Rab3b, Rabl2, Rala, Rcc1l, Retreg1, Rexo2,
Rgs11, Rhebl1, Riox2, Rnf115, Rnf222, Rnpepl1, Rnps1, Rpn1, Rpp21, Rps12, Rps13, Rps19, Rtl5, Rundc1, Sbsn, Scn4a, Sema3a, Sh3bp5l, Slamf7, Slc26a8, Slc33a1, Slc41a3, Slc5a1, Slco1c1, Slco5a1,
Smg5, Smtnl2, Snrnp25, Snrnp27, Snx8, Spata20, Spata7, Spryd4, Srbd1, Srpx, Ssh2, Stn1, Stxbp2, Sync, Syt4, Sytl5, Tbl1x, Tbxas1, Tead4, Terf1, Tgfbr1, Tipin, Tm2d2, Tm6sf1, Tmem35a,
Tmem9b, Tmlhe, Tnfrsf8, Tox3, Lcp1, Trappc2l, Trappc5, Trim24, Trim27, Ttll12, Txn1, Ube2a, Ube2f, Ubxn6, Uso1, Vars2, Vat1, Vps72, Wnt4, Yap1, Zdhhc13, Zdhhc4, Zfp503, Zfp750, Zmat5

Gene list: mantle zone of TG
